microRNA set: hormone catabolic process (GO:0042447)
Species: Homo sapiens
Database: miEAA, GO Annotations indirect mature

microRNAs (129):
- hsa-miR-1-3p
- hsa-miR-1-5p
- hsa-miR-1197
- hsa-miR-122-5p
- hsa-miR-1236-3p
- hsa-miR-124-3p
- hsa-miR-1277-5p
- hsa-miR-1296-3p
- hsa-miR-1304-3p
- hsa-miR-143-5p
- hsa-miR-149-3p
- hsa-miR-1827
- hsa-miR-1908-5p
- hsa-miR-1910-3p
- hsa-miR-194-3p
- hsa-miR-198
- hsa-miR-203b-3p
- hsa-miR-2110
- hsa-miR-214-5p
- hsa-miR-215-3p
- hsa-miR-2276-3p
- hsa-miR-2355-5p
- hsa-miR-2467-3p
- hsa-miR-2682-3p
- hsa-miR-26b-5p
- hsa-miR-3065-5p
- hsa-miR-3116
- hsa-miR-3135b
- hsa-miR-3153
- hsa-miR-3176
- hsa-miR-3197
- hsa-miR-335-5p
- hsa-miR-3529-3p
- hsa-miR-3612
- hsa-miR-3617-5p
- hsa-miR-3652
- hsa-miR-3657
- hsa-miR-3663-5p
- hsa-miR-3679-3p
- hsa-miR-378a-5p
- hsa-miR-3922-3p
- hsa-miR-4270
- hsa-miR-4271
- hsa-miR-4422
- hsa-miR-4430
- hsa-miR-4441
- hsa-miR-4481
- hsa-miR-4505
- hsa-miR-4510
- hsa-miR-455-3p
- hsa-miR-4635
- hsa-miR-4649-3p
- hsa-miR-4669
- hsa-miR-4680-5p
- hsa-miR-4687-3p
- hsa-miR-4695-3p
- hsa-miR-4723-5p
- hsa-miR-4725-3p
- hsa-miR-4728-5p
- hsa-miR-4745-5p
- hsa-miR-4755-3p
- hsa-miR-4757-5p
- hsa-miR-4772-3p
- hsa-miR-4787-5p
- hsa-miR-484
- hsa-miR-488-3p
- hsa-miR-491-5p
- hsa-miR-500b-3p
- hsa-miR-504-3p
- hsa-miR-5094
- hsa-miR-513a-5p
- hsa-miR-551b-5p
- hsa-miR-5693
- hsa-miR-5698
- hsa-miR-572
- hsa-miR-5787
- hsa-miR-6077
- hsa-miR-6127
- hsa-miR-6129
- hsa-miR-6130
- hsa-miR-6131
- hsa-miR-6133
- hsa-miR-641
- hsa-miR-6499-3p
- hsa-miR-650
- hsa-miR-6511a-5p
- hsa-miR-6514-3p
- hsa-miR-6516-5p
- hsa-miR-661
- hsa-miR-663a
- hsa-miR-665
- hsa-miR-6722-5p
- hsa-miR-6728-3p
- hsa-miR-6733-5p
- hsa-miR-6736-3p
- hsa-miR-6739-5p
- hsa-miR-6744-3p
- hsa-miR-6747-3p
- hsa-miR-6754-5p
- hsa-miR-6765-5p
- hsa-miR-6773-3p
- hsa-miR-6780b-5p
- hsa-miR-6781-3p
- hsa-miR-6785-5p
- hsa-miR-6787-3p
- hsa-miR-6787-5p
- hsa-miR-6793-3p
- hsa-miR-6807-5p
- hsa-miR-6811-3p
- hsa-miR-6817-3p
- hsa-miR-6825-5p
- hsa-miR-6840-3p
- hsa-miR-6842-3p
- hsa-miR-6849-3p
- hsa-miR-6870-5p
- hsa-miR-6872-3p
- hsa-miR-6873-5p
- hsa-miR-6878-3p
- hsa-miR-6879-3p
- hsa-miR-6883-5p
- hsa-miR-6890-3p
- hsa-miR-7-5p
- hsa-miR-7111-5p
- hsa-miR-7114-5p
- hsa-miR-7153-3p
- hsa-miR-7158-3p
- hsa-miR-7974
- hsa-miR-877-3p
- hsa-miR-889-5p
